Organism: Drosophila melanogaster
Source: FlyBase gene groups

Members (22):
- bdg (bedraggled)
- blot (bloated tubules)
- CG10804 (uncharacterized protein)
- CG13793 (uncharacterized protein)
- CG13794 (uncharacterized protein)
- CG13795 (uncharacterized protein)
- CG13796 (uncharacterized protein)
- CG15279 (uncharacterized protein)
- CG1698 (uncharacterized protein)
- CG31904 (uncharacterized protein)
- CG33296 (uncharacterized protein)
- CG43066 (uncharacterized protein)
- CG4476 (uncharacterized protein)
- CG8850 (uncharacterized protein)
- DAT (Dopamine transporter)
- Gat (GABA transporter)
- GlyT (Glycine transporter)
- ine (inebriated)
- List (Lithium-inducible SLC6 transporter)
- NAAT1 (Nutrient Amino Acid Transporter 1)
- Ntl (Neurotransmitter transporter-like)
- SerT (Serotonin transporter)

Gene group: Slc6 family of sodium/chloride-dependent neurotransmitter transporters (SLC6)
Identifier: FBgg0000680
Parent terms: subgroup of Transmembrane carrier proteins (SLC)
